Organism: Macaca mulatta
Source: Gene Ontology annotations
Aspect: biological process
Evidence codes: IBA biological aspect of ancestor

Genes annotated directly (1):
- XPR1 (xenotropic and polytropic retrovirus receptor 1): involved in, IBA

GO term: phosphate ion export across plasma membrane
The directed movement of phosphate ions (Pi) from inside of a cell, across the plasma membrane and into the extracellular region.
Identifier: GO:0180029
Parent terms: is a phosphate ion transmembrane transport; is a export across plasma membrane
